Organism: Homo sapiens
Source: ChEA3 tissue library, urinary
Content: genes co-expressed with the factor in samples of this tissue

Co-expressed genes (300):
MRPL4, LRWD1, ARMC6, RANGAP1, UBE2J2, SGTA, SLC39A3, CNNM3, PYCR2, POLRMT, ZNF212, ADAT3, ESS2, THOP1, TIMM29, HSPBP1, PYCR3, BOP1, PPAN, NCLN, DDX54, DOLPP1, TCFL5, TEDC1, C10orf95,
ALKBH4, TOR2A, UBE2M, NDOR1, RHBDD3, TAB1, NELFB, TBC1D10B, TIGD5, ZNF576, TRMT61A, MAP2K2, NCAPH2, PES1, FARSA, PRMT1, MRM3, LRRC14, NOC2L, ADISSP, NOC4L, POLR2E, DNAAF5, SAC3D1, ZNF707,
TIGD3, CTU1, RUVBL2, TBL3, BCL2L12, ZNF668, PEX10, TUT1, ZNF213, NFKBIB, GRWD1, TMEM250, CDCA4, TRAIP, NUBP2, CTB-50L17.10, LONP1, LETM1, NELFA, ABHD8, HDHD5, B3GALT6, DOHH, PSMC3IP, PIN1,
TMUB1, CPSF4, TIMM44, RABL6, NUP62, BYSL, LMNB2, ADCK2, CDCA5, UBE2S, GMEB2, CCDC124, PPP4C, IFRD2, EXOSC5, TUBGCP2, IRAK1, FBXW9, WRAP73, AARS2, ATAD3A, YDJC, ATP13A2, TOMM40, ERCC2,
GRK6, ENTREP3, TACC3, WDR18, MRM1, STK32C, HGH1, CLPP, PUSL1, CDC34, TMEM161A, LRRC47, KLF16, RAVER1, PDXP, MED16, RPUSD1, LLGL1, TMEM201, WNT10B, TOP3A, PANK4, HROB, MRPS15, FBXL6,
TELO2, YRDC, INTS1, BORCS8-MEF2B, USP39, MAP6D1, SCRIB, SNAP47, PKN1, SH3GL1, XRCC3, MLST8, NADK, IRF2BP1, PGAM5, KCTD5, TONSL, KHSRP, SLC7A5P1, EIF4A3, CHAF1A, GATAD2A, POLR3H, NTHL1, LIPT2,
ATP5MF-PTCD1, DYNC2I2, RPL8, RANBP3, PDF, ALYREF, TUBG1, RNF126, TIMM17B, AKT1S1, PLK1, TSEN54, PUF60, FOXD4, VARS1, NSUN5, RNASEH2A, PRCC, DDA1, WDR83, TRABD, SNRPB, RNF220, BIRC5, DHX37,
DHX34, PIH1D1, TRIM28, TUFM, ARHGAP39, PPP1R3F, GTPBP3, EIF4G1, SAMM50, CD320, POLD1, GTSE1, POP7, AC004967.7, ASF1B, ZC3H3, WDR46, DAZAP1, TMEM198, RBM42, CCDC137, UPF1, KIF17, BRF1, PSMD3,
EPOP, PPP6R1, PSME3, KRI1, AIRIM, MAP7D1, PFAS, C9orf40, DUS1L, MYBL2, DPH2, HSF1, DTYMK, POMGNT2, POC1A, STRA13, TACO1, MRTO4, TEDC2, HTRA2, FZR1, SAE1, CENPO, RP1-27O5.3, ZNF777,
CCNF, MCM10, STK11, KPTN, AP3D1, PRR7, REPIN1, BOLA3, TCOF1, PRPF4, FUBP3, MAP1S, FRS3, DDX49, FANCE, CTU2, MIF, FAAP100, AATF, RECQL4, DNAAF3, WDR54, CDC6, TOP1MT, NTMT1,
ZNF764, LSM4, PKMYT1, MPV17L2, MIER2, MAD1L1, TSSK5P, FKBPL, CHCHD6, COPE, TMEM121, RAD23A, ZNF787, TRMT2A, ZNF408, CYC1, GPS1, DUS3L, ADPRS, TTLL12, INTS5, CERS1, CFAP119, ZNF511, ABT1,
INCENP, OGFOD3, POLL, TSEN34, WRNIP1, SNAPC4, FOXK2, ESPL1, KIFC1, EIF5A, MTHFSD, STIP1, DHX30, UNG, MED22, KEAP1, SLC33A2, CDKN3, STRN4, AIMP2, AURKA, REXO4, SART1, ELK1, MBD3

Transcription factor: ZNF696 (zinc finger protein 696)
